Organism: Danio rerio
Source: Gene Ontology annotations
Aspect: biological process
Evidence codes: IMP mutant phenotype

Genes annotated directly (1):
- chd7 (chromodomain helicase DNA binding protein 7): acts upstream of or within, IMP PMID:22363697

Further genes annotated to more specific terms (9):
dlx5a mdga2a hgfa rest cad st8sia6 klf6a fgfr1a homer2

GO term: cranial nerve morphogenesis
The process in which the anatomical structure of the cranial nerves are generated and organized. The cranial nerves are composed of twelve pairs of nerves that emanate from the nervous tissue of the hindbrain. These nerves are sensory, motor, or mixed in nature, and provide the motor and general sensory innervation of the head, neck and viscera. They mediate vision, hearing, olfaction and taste and carry the parasympathetic innervation of the autonomic ganglia that control visceral functions.
Identifier: GO:0021602
Parent terms: is a anatomical structure morphogenesis; part of cranial nerve development
Child terms with annotated genes: cranial nerve formation (7); facial nerve morphogenesis (3); glossopharyngeal nerve morphogenesis (1); olfactory nerve morphogenesis (4); optic nerve morphogenesis (1); trigeminal nerve morphogenesis (1); vagus nerve morphogenesis (1)
